Organism: Rattus norvegicus
Source: Alliance of Genome Resources disease annotations
Evidence codes: IEA electronic annotation

Associated genes (3):
- Dsg3 (desmoglein 3): implicated via orthology, IEA based on Dsg3 (Mmu)
- RT1-B (RT1 class II, locus B): implicated via orthology, IEA based on HLA-DQB1 (Hsa)
- RT1-Bb (RT1 class II, locus Bb): implicated via orthology, IEA based on HLA-DQB1 (Hsa)

Disease: pemphigus vulgaris
A pemphigus characterized by autosomal dominant blisters and erosions on the skin and mucous membranes erosions cause by autoantibodies to intercellular cement substance.
Identifier: DOID:0060851
Synonyms: familial pemphigus vulgaris
Parent terms: is a pemphigus
